Organism: Homo sapiens
Source: Rat Genome Database Pathway Ontology annotations
Evidence codes: TAS traceable author statement

Genes annotated directly (8):
- CNGA1 (cyclic nucleotide gated channel subunit alpha 1): TAS PMID:20212494
- CNGB1 (cyclic nucleotide gated channel subunit beta 1): TAS PMID:20212494
- GUCA1B (guanylate cyclase activator 1B): TAS PMID:20212494
- PDE6A (phosphodiesterase 6A): TAS PMID:20212494
- PDE6B (phosphodiesterase 6B): TAS PMID:20212494
- PDE6G (phosphodiesterase 6G): TAS PMID:20212494
- RHO (rhodopsin): TAS PMID:20212494
- SAG (S-antigen visual arrestin): TAS PMID:20212494

Pathway: altered visual phototransduction pathway
Alterations in the visual phototransduction signaling have been linked to a number conditions such as retinits pigmentosa (RP), Bardet-Biedl syndrome (BBS), macular degeneration and others. More than 200 point mutations in rhodopsin account for ~25% of the autosomal dominant type of RP.
Identifier: PW:0001495
Parent terms: is a visual phototransduction pathway; is a altered photosignal transduction pathway; is a altered vitamin A and metabolites signaling pathway
